# N-acylphosphatidylethanolamine-specific phospholipase D activity

Organism: Rattus norvegicus
Source: Gene Ontology annotations
Aspect: molecular function
Evidence codes: EXP inferred from experiment; IBA biological aspect of ancestor; IEA electronic annotation; ISO sequence orthology; ISS sequence or structural similarity

Catalysis of the reaction: an N-acyl-1,2-diacyl-sn-glycero-3-phosphoethanolamine (NAPE) + H2O = an N-acylethanolamine (NAE) + a 1,2-diacyl-sn-glycero-3-phosphate + H+.

Genes annotated directly (1):
- Napepld (N-acyl phosphatidylethanolamine phospholipase D): enables, EXP PMID:16527816; IEA; ISS; IBA; 1 more

Identifier: GO:0070290
Synonyms: N-acyl-phosphatidylethanolamine-specific phospholipase D activity; NAPE-specific phospholipase D activity
Parent terms: is a D-type glycerophospholipase activity
